RPP30 (Homo sapiens): relations recorded in curated interaction databases

RPP30 interacts with ACTC1 (BioGRID) [PMID 30890647]; ARL1 (BioGRID) [PMID 24981860]; BARD1 (BioGRID) [PMID 22990118]; BRD7 (BioGRID) [PMID 30940648]; BTLA (BioGRID) [PMID 33961781]; C18orf21 (IntAct/BioGRID) [PMID 28514442, 33961781]; CALU (BioGRID) [PMID 35831314]; CAND1 (IntAct/BioGRID) [PMID 21145461]; CARMIL1 (BioGRID) [PMID 22939629]; CBX6 (BioGRID) [PMID 33961781]; CCNF (BioGRID) [PMID 36114006]; CFTR (IntAct) [PMID 36012204]; CIT (BioGRID) [PMID 31586073]; CTR9 (IntAct) [PMID 26496610]; CUL3 (IntAct/BioGRID) [PMID 21145461, 35563538]; DDRGK1 (BioGRID) [PMID 32807901]; DNAJB6 (BioGRID) [PMID 33957083]; DNAJC8 (BioGRID) [PMID 33957083]; DNAJC9 (BioGRID) [PMID 33957083]; DOT1L (BioGRID) [PMID 35850772]; EEF1B2 (HPRD) [PMID 16169070]; EFNA2 (BioGRID) [PMID 33961781]; ENOX2 (BioGRID) [PMID 33961781]; EPB41L1 (BioGRID) [PMID 22863883]; ESR1 (IntAct/BioGRID) [PMID 31527615].
RPP30 interacts with ESR2 (BioGRID) [PMID 29509190]; FARP1 (HPRD) [PMID 16169070]; FZR1 (BioGRID) [PMID 33306668]; H1-10 (BioGRID) [PMID 35831314]; H3C1 (IntAct) [PMID 29568061]; H3C10 (IntAct) [PMID 29568061]; H3C11 (IntAct) [PMID 29568061]; H3C12 (IntAct) [PMID 29568061]; H3C2 (IntAct) [PMID 29568061]; H3C3 (IntAct) [PMID 29568061]; H3C4 (IntAct) [PMID 29568061]; H3C6 (IntAct) [PMID 29568061]; H3C7 (IntAct) [PMID 29568061]; H3C8 (IntAct) [PMID 29568061]; HDLBP (BioGRID) [PMID 36244648]; HEATR6 (BioGRID) [PMID 26344197]; HEXIM1 (BioGRID) [PMID 29845934]; HMG20A (IntAct/BioGRID) [PMID 25416956, 31515488, 32296183]; HUWE1 (BioGRID) [PMID 25147182]; IFI16 (BioGRID) [PMID 25693804, 31665637]; INPPL1 (BioGRID) [PMID 22863883]; INTS2 (BioGRID) [PMID 26344197]; JUN (IntAct) [PMID 25609649]; KHDRBS2 (BioGRID) [PMID 34133714]; KIF15 (BioGRID) [PMID 22863883].
RPP30 interacts with LARP7 (BioGRID) [PMID 29845934]; LRRK2 (IntAct) [PMID 31046837]; LUC7L2 (HPRD) [PMID 16169070]; MAD2L2 (IntAct/BioGRID) [PMID 29656893]; MAGEA4 (BioGRID) [PMID 33961781]; MAST1 (IntAct/BioGRID) [PMID 21163940]; MEN1 (BioGRID) [PMID 35850772]; MEPCE (BioGRID) [PMID 29845934]; MLF2 (BioGRID) [PMID 22863883]; MNDA (IntAct/BioGRID) [PMID 25665578]; MOB3C (BioGRID) [PMID 37536630]; MYC (IntAct/BioGRID) [PMID 17314511, 21150319, 29467282, 35013218, 36424410]; MYCN (BioGRID) [PMID 35013218]; NASP (HPRD) [PMID 16169070]; NEPRO (IntAct/BioGRID) [PMID 26472758, 26472760, 28514442, 33961781]; NPM1 (BioGRID) [PMID 33961781, 35271311]; NPM3 (BioGRID) [PMID 33961781]; PHB1 (BioGRID) [PMID 27025967]; PLEKHA4 (BioGRID) [PMID 31091453]; POLR3C (BioGRID) [PMID 35831314]; POP1 (IntAct/BioGRID/HPRD) [PMID 11455963, 22863883, 24778252, 28514442, 30454648, 33961781 and 2 more]; POP4 (IntAct/BioGRID/HPRD) [PMID 11455963, 26186194, 28514442, 30454648, 33961781, 35271311 and 1 more]; POP5 (IntAct/BioGRID) [PMID 28514442, 30454648, 32296183, 33961781]; POP7 (IntAct/BioGRID) [PMID 9630247, 28514442, 30454648, 33961781, 35271311]; PSMA6 (BioGRID) [PMID 22863883].
RPP30 interacts with PSMB1 (BioGRID) [PMID 22863883]; PSMD14 (BioGRID) [PMID 30745168]; PTEN (BioGRID) [PMID 31685992]; PTPN2 (BioGRID) [PMID 27432908]; PTPN6 (BioGRID) [PMID 27432908]; RAF1 (BioGRID) [PMID 36244648]; RARA (BioGRID) [PMID 33961781, 35271311]; RBM4B (BioGRID) [PMID 33961781]; RECQL4 (BioGRID) [PMID 29229926]; RIOK1 (BioGRID) [PMID 21081503]; RNF32 (BioGRID) [PMID 21163940]; RPL10 (IntAct) [PMID 26496610]; RPP14 (BIND/IntAct/BioGRID/HPRD) [PMID 15096576, 28514442, 30454648, 32296183, 33961781, 35271311]; RPP21 (IntAct/BioGRID/HPRD) [PMID 11455963, 28514442, 30454648, 33961781]; RPP25 (IntAct/BioGRID) [PMID 26186194, 28514442, 30454648, 33961781, 35831314]; RPP25L (IntAct/BioGRID) [PMID 28514442, 33961781, 35271311]; RPP38 (IntAct/BioGRID/HPRD) [PMID 9630247, 28514442, 30454648, 33961781, 35831314]; RPP40 (IntAct/BioGRID/HPRD) [PMID 9630247, 28514442, 30454648, 33961781, 35271311, 35831314]; RPS16 (BioGRID) [PMID 35271311]; RPS6 (IntAct/BioGRID) [PMID 29568061]; RRP1B (IntAct) [PMID 20926688]; SETDB1 (HPRD) [PMID 16169070]; SIRT6 (BioGRID) [PMID 34244565]; SMYD2 (IntAct/BioGRID) [PMID 24981860]; SNAI1 (BioGRID) [PMID 29331416].
RPP30 interacts with SNRNP70 (BioGRID) [PMID 29802200]; SNX27 (BioGRID) [PMID 34315543]; SOX2 (IntAct/BioGRID) [PMID 23667531]; SSB (BioGRID) [PMID 35271311]; STAU1 (BioGRID) [PMID 36232890]; SURF6 (BioGRID) [PMID 33961781]; SYNGAP1 (HPRD) [PMID 15014045]; THTPA (BioGRID) [PMID 33961781]; TRIM28 (BioGRID) [PMID 29955894]; TRIM39-RPP21 (BioGRID) [PMID 35271311]; TRIM67 (BioGRID) [PMID 36215168]; UFL1 (BioGRID) [PMID 32807901]; VWA8 (BioGRID) [PMID 35271311]; WDR44 (BioGRID) [PMID 35271311]; WEE2-AS1 (BioGRID) [PMID 36123327]; WIZ (IntAct) [PMID 26496610]; ZNG1A (BioGRID) [PMID 26186194]; ZNG1B (BioGRID) [PMID 24981860]; ZRANB1 (BioGRID) [PMID 35944360].
RPP30 is in a complex with POP1 (IntAct/CORUM) [PMID 14681455, 15096576, 16723659, 30454648, 33571640, 34638646]; POP4 (IntAct/CORUM) [PMID 14681455, 15096576, 16723659, 30454648, 33571640, 34638646]; POP5 (IntAct/CORUM) [PMID 14681455, 15096576, 16723659, 30454648, 33571640, 34638646]; POP7 (IntAct/CORUM) [PMID 14681455, 15096576, 16723659, 30454648, 33571640, 34638646]; RPP14 (IntAct/CORUM) [PMID 14681455, 15096576, 16723659, 30454648, 34638646]; RPP21 (IntAct/CORUM) [PMID 14681455, 15096576, 16723659, 30454648, 34638646]; RPP25 (IntAct/CORUM) [PMID 14681455, 15096576, 16723659, 30454648, 33571640, 34638646]; RPP38 (IntAct/CORUM) [PMID 14681455, 15096576, 16723659, 30454648, 33571640, 34638646]; RPP40 (IntAct/CORUM) [PMID 14681455, 15096576, 16723659, 30454648, 33571640, 34638646].